# CD4+ T cell, Ovary, Ovarian Cancer

Organism: Homo sapiens
Source: CellMarker 2.0
Tissue: Ovary
Condition: Ovarian Cancer

Marker genes (2):
- CD3D (CD3 delta subunit of T-cell receptor complex): experiment (PMID 32193378)
- CD4 (CD4 molecule): experiment (PMID 32193378)

Cell Ontology: CL:0000624
Papers: Immunogenomic profiling determines responses to combined PARP and PD-1 inhibition in ovarian cancer. Nature communications 2020 (PMID 32193378)
